neutral L-amino acid:sodium symporter activity
Pseudomonas aeruginosa PAO1, Gene Ontology annotations

Enables the transfer of a solute or solutes from one side of a membrane to the other according to the reaction: neutral L-amino acid(out) + Na+(out) = neutral L-amino acid(in) + Na+(in).

Identifier: GO:0005295
Synonyms: neutral amino acid:sodium symporter activity
Parent terms: is a amino acid:sodium symporter activity; is a neutral L-amino acid transmembrane transporter activity
Aspect: molecular function
Evidence codes: IBA biological aspect of ancestor

Genes annotated directly (1):
- PA2042 (serine/threonine transporter SstT): enables, IBA
